# L-leucine transmembrane transporter activity

Organism: Schizosaccharomyces pombe
Source: Gene Ontology annotations
Aspect: molecular function
Evidence codes: IMP mutant phenotype

Enables the transfer of L-leucine from one side of a membrane to the other. L-leucine is 2-amino-4-methylpentanoic acid.

Genes annotated directly (1):
- agp3 (amino acid transporter): enables, IMP (part of L-leucine import across plasma membrane) PMID:22992726

Identifier: GO:0015190
Parent terms: is a neutral L-amino acid transmembrane transporter activity; is a L-amino acid transmembrane transporter activity; is a branched-chain amino acid transmembrane transporter activity
